GO term: transforming growth factor beta receptor signaling pathway
Species: Macaca mulatta
Database: Gene Ontology annotations
Description: The series of molecular signals initiated by an extracellular ligand binding to a transforming growth factor beta receptor on the surface of a target cell, and ending with the regulation of a downstream cellular process, e.g. transcription.
Identifier: GO:0007179
Synonyms: TGF-beta receptor signaling pathway; TGF-beta receptor signalling pathway; TGFbeta receptor signaling pathway; TGFbeta receptor signalling pathway; transforming growth factor beta receptor signalling pathway
Parent terms: is a transforming growth factor beta receptor superfamily signaling pathway; part of cellular response to transforming growth factor beta stimulus
Child terms with annotated genes: transforming growth factor beta receptor complex assembly (1)
Aspect: biological process
Evidence codes: IBA biological aspect of ancestor; IEA electronic annotation; ISS sequence or structural similarity

Genes annotated directly (5):
- HPGD (15-hydroxyprostaglandin dehydrogenase): involved in, IEA; ISS
- TGFB1 (transforming growth factor beta 1): involved in, IEA; IBA; ISS
- TGFB2 (transforming growth factor beta 2): involved in, IEA; ISS
- TGFB3 (transforming growth factor beta 3): involved in, IBA; IEA; ISS
- TGFBR1 (transforming growth factor beta receptor 1): involved in, IBA; IEA; ISS

Genes annotated directly: involved in, IBA; IEA (10):
ACVR1, ACVRL1, FOXH1, LTBP3, SMAD1, SMAD2, SMAD3, SMAD4, ZFYVE9, ZYX

Genes annotated directly: involved in, IEA (29):
- APPL1 (adaptor protein, phosphotyrosine interacting with PH domain and leucine zipper 1)
- APPL2 (adaptor protein, phosphotyrosine interacting with PH domain and leucine zipper 2)
- ARRB2 (arrestin beta 2)
- BMPR1A (bone morphogenetic protein receptor type 1A)
- CCN3 (cellular communication network factor 3)
- CDC45 (cell division cycle 45)
- CDH5 (cadherin 5)
- COL1A2 (collagen type I alpha 2 chain)
- COL3A1 (collagen type III alpha 1 chain)
- DAB2 (DAB adaptor protein 2)
- ENG (endoglin)
- FERMT2 (FERM domain containing kindlin 2)
- FOS (Fos proto-oncogene, AP-1 transcription factor subunit)
- FSHB (follicle stimulating hormone subunit beta)
- JUN (Jun proto-oncogene, AP-1 transcription factor subunit)
- LOC709988
- LRRC32 (leucine rich repeat containing 32)
- LTBP2 (latent transforming growth factor beta binding protein 2)
- NLK (nemo like kinase)
- PTPRK (protein tyrosine phosphatase receptor type K)
- SIRT1 (sirtuin 1)
- SMAD7 (SMAD family member 7)
- SPI1 (Spi-1 proto-oncogene)
- SRC (SRC proto-oncogene, non-receptor tyrosine kinase)
- STAT3 (signal transducer and activator of transcription 3)
- TGFBR2 (transforming growth factor beta receptor 2)
- USP15 (ubiquitin specific peptidase 15)
- USP9X (ubiquitin specific peptidase 9 X-linked)
- ZMIZ1 (zinc finger MIZ-type containing 1)

Genes annotated directly: involved in, IBA (11):
- WFIKKN2 (WAP, follistatin/kazal, immunoglobulin, kunitz and netrin domain containing 2)
- CITED2 (Cbp/p300 interacting transactivator with Glu/Asp rich carboxy-terminal domain 2)
- DUSP22 (dual specificity phosphatase 22)
- FBN3 (fibrillin 3)
- WFIKKN1 (WAP, follistatin/kazal, immunoglobulin, kunitz and netrin domain containing 1)
- GDF11 (growth differentiation factor 11)
- SMAD9 (SMAD family member 9)
- PXN (paxillin)
- TGFBR3L (transforming growth factor beta receptor 3 like)
- SMAD5 (SMAD family member 5)
- MSTN (myostatin)

Genes annotated directly: involved in, IEA; IBA (5):
GCNT2 TGFBR3 ITGB5 RGCC ADAM9

Further genes annotated to more specific terms (1):
EID2
